Organism: Candida dubliniensis CD36
Source: Gene Ontology annotations
Aspect: molecular function
Evidence codes: ISM sequence model

Genes annotated directly (6):
- tA(AGC)1: enables, ISM PMID:9023104
- tA(AGC)2: enables, ISM PMID:9023104
- tA(AGC)3: enables, ISM PMID:9023104
- tA(AGC)4: enables, ISM PMID:9023104
- tA(AGC)5: enables, ISM PMID:9023104
- tA(AGC)6: enables, ISM PMID:9023104

GO term: GCU codon-amino acid adaptor activity
A triplet codon-amino acid adaptor activity that recognizes a GCU codon.
Identifier: GO:0033453
Synonyms: GCT codon-amino acid adaptor activity
Parent terms: is a triplet codon-amino acid adaptor activity
